Organism: Homo sapiens
Source: ChEA3 tissue library, other lower GI
Content: genes co-expressed with the factor in samples of this tissue

Co-expressed genes (300):
ZNF624, ZFP69, RP11-835E18.4, RP4-635E18.9, TRMT13, GNPDA2, TUBE1, TRAPPC13, MANEA, TIGD7, ZHX1, TAS2R20, TAF5, CCNJ, NEDD1, ABCA11P, PDIK1L, ZNF260, CTC-493P15.2, ZNF354C, DIMT1, ZNF230, RANBP6, CDC27, AC008914.1,
ELOCP19, ZNF182, RP3-382I10.7, ZFP2, PPP4R1L, ZBTB33, CALM2P2, POT1, ZNF112, ZFP1, CRYZP1, ZNF449, FASTKD3, EFCAB7, GPR85, TAF1A, RP11-526D8.11, LZTFL1, MAP4K5, RPS6KB1, GPR180, ZBTB6, ZXDB, AC069282.6, WDR44,
ATG4C, PSMD5, MIS12, RWDD4, CHIC1, ALG6, PAPOLG, RP3-468K18.6, DDX6, CTD-2062F14.2, STAM2, SLC35A5, FCF1P2, C2orf69, ZFP28, CBR4, ZNF510, ZNF25, AC026348.1, IGIP, CCNT1, ERGIC2, SLC36A4, ZNF180, PCGF6,
GTF2H2C_2, IMPACT, SLC30A6, LRRC39, WDR5B, NXT2, VN1R81P, TAFA2, BBS10, PDE6C, RP11-603J24.9, DCAF17, MICU2, FAM76B, POLI, TRAPPC6B, MTX3, PRDM10, BCLAF1, POGLUT1, HDHD2, PATE2, MARCHF5, CNEP1R1, IFT80,
MTFR1, ZNF17, VN1R83P, RNF146, RP11-192M23.1, PPP6C, WDCP, RAB11FIP2, ZBTB1, LYSMD3, GPR135, TMX3, TRPC1, GABPA, AACSP1, ERI1, C5orf22, AC008746.5, RBBP9, PURB, ZBTB26, RCOR3, VCPKMT, SMARCAD1, TMEM167A,
RIOK2, PLEKHA8, TRMT1L, FANCM, LRRC40, TRIM33, KATNAL1, CATSPERE, NFYB, TAS2R14, TLCD4-RWDD3, CBLL1, C18orf54, ZNF491, RNF139, CCDC82, GTF2A1, MYBL1, SUV39H2, PRPS1P2, CDH12P2, HCFC2, ZDHHC17, SLC25A36, ACSBG2,
AC079753.4, PTAR1, MBTD1, ZNF823, CASD1, PPP2R5E, KLHL9, RB1, ETAA1, MTMR7, PRKCI, BCAS2, ZNF41, FRS2, ARHGAP42, KLHL7, ZNF887P, ASF1A, PRPF39, EIF4EP1, PP2D1, PCNX4, SPIN3, SPATA31H1, HECTD2,
NUFIP2, RP11-777F6.3, PEX3, TRUB1, APPBP2, MSANTD2, ZNF670, CTD-2623N2.3, ZNF229, IPO7, MFAP3, CTD-2561J22.2, CNOT6, VAMP7, HAUS6, PAX6, FKTN, SMIM13, FAM169BP, SAMTOR, TFB2M, RIMOC1, CTAGE7P, EIF3EP1, ASB7,
RP13-210D15.8, FBXO11, RMP64, SFPQ, ORMDL1, BMI1, WDR75, TNPO1, TMEM263, RP11-110I1.5, PAQR3, ABCE1, C4orf46, WDR36, TRIM60P18, ZMYM1, GYPE, RBAK, USPL1, QKI, ZBED5, PCMTD2, MAPK8, SMAD5, NAPB,
RP4-800G7.3, RCHY1, SLC25A46, MOSPD2, CGGBP1, CDC7, RP11-263K4.1, MINDY3, FGFR1OP2, LIN9, TMEM106B, RNFT1, AC011290.5, RP11-30L15.4, E2F6, ELMOD2, DPY19L2P1, ZNF107, AASDHPPT, FOXD4L5, DNAJB14, IKZF5, EPM2AIP1, AC005517.3, DCLRE1A,
PMP2, CCDC117, POLR2M, INTS2, ZNF146, RBM45, TAS2R6P, UBA5, FAM8A1, BIVM, RP11-488L18.4, OSTCP1, FBXO3, GEN1, RAB2B, PRKAA1, MICU3, YIPF6, SIRT1, UBE3A, KIAA1586, ZNF300, MBLAC2, TAF2, YTHDC2,
IMPG1, ATP11C, MAP3K7, TADA1, ZNF441, WDR35, LONRF1, ZNF572, ZNF248, ATP6V1G1P7, LEMD3, NAA30, COMMD2, SLC35A1, SNX16, BPNT2, ZNF443, FMR1, RCBTB2, SLC30A9, DCAF16, GXYLT1, CTD-2248H3.1, CHUK, VPS26A

Transcription factor: ZNF155 (zinc finger protein 155)
